GO term: sedoheptulokinase activity
Species: Caenorhabditis elegans
Database: Gene Ontology annotations
Description: Catalysis of the reaction: ATP + sedoheptulose = ADP + 2 H+ + sedoheptulose 7-phosphate.
Identifier: GO:0050277
Parent terms: is a kinase activity; is a phosphotransferase activity, alcohol group as acceptor
Aspect: molecular function
Evidence codes: IBA biological aspect of ancestor

Genes annotated directly (1):
- shpk-1 (Carbohydrate kinase FGGY N-terminal domain-containing protein): enables, IBA
